# CIDEC

Organism: Homo sapiens
Source: Harmonizome dataset Pathway Commons Protein-Protein Interactions
Set type: interacting protein
Association: protein-protein associations from low-throughput or high-throughput protein-protein interaction data
Measurement: association by data aggregation

cell death-inducing DFFA-like effector c. This gene encodes a member of the cell death-inducing DNA fragmentation factor-like effector family. Members of this family play important roles in apoptosis. The encoded protein promotes lipid droplet formation in adipocytes and may mediate adipocyte apoptosis. This gene is regulated by insulin and its expression is positively correlated with insulin sensitivity. Mutations in this gene may contribute to insulin resistant diabetes. A pseudogene of this gene is located on the short arm of chromosome 3. Alternatively spliced transcript variants that encode different isoforms have been observed for this gene. [provided by RefSeq, Dec 2010] (NCBI Entrez Gene Database, 63924)

Genes (1):
VCP

Link: http://www.ncbi.nlm.nih.gov/gene/63924
